# Charcot-Marie-Tooth disease type 2A1

Organism: Danio rerio
Source: Alliance of Genome Resources disease annotations
Evidence codes: IEA electronic annotation

A Charcot-Marie-Tooth disease type 2 that has material basis in heterozygous mutation in the KIF1B gene on chromosome 1p36.

Associated genes (1):
- kif1b (kinesin family member 1B): implicated via orthology, IEA based on KIF1B (Hsa), Kif1b (Mmu)

Identifier: DOID:0110154
Synonyms: Charcot-Marie-Tooth disease, axonal, autosomal dominant, type 2A1; Charcot-Marie-Tooth disease, axonal, type 2A1; Charcot-Marie-Tooth disease, neuronal, type 2A1; Charcot-Marie-Tooth neuropathy type 2A1; CMT2A1; hereditary motor and sensory neuropathy IIA1
Parent terms: is a autosomal dominant disease; is a Charcot-Marie-Tooth Disease, Type 2A
